# C1orf52

Organism: Homo sapiens
Source: miEAA, NPInter mature

microRNAs (45):
- hsa-miR-494-3p
- hsa-miR-516b-3p
- hsa-miR-335-3p
- hsa-miR-19a-3p
- hsa-miR-148a-3p
- hsa-miR-548o-3p
- hsa-miR-6835-3p
- hsa-miR-3133
- hsa-miR-154-3p
- hsa-miR-383-5p
- hsa-miR-338-3p
- hsa-miR-576-3p
- hsa-miR-586
- hsa-miR-33a-3p
- hsa-miR-1827
- hsa-miR-122-3p
- hsa-miR-4274
- hsa-miR-29c-3p
- hsa-miR-1270
- hsa-miR-1324
- hsa-miR-186-3p
- hsa-miR-374b-3p
- hsa-miR-485-3p
- hsa-miR-330-3p
- hsa-miR-3174
- hsa-miR-875-3p
- hsa-miR-526b-3p
- hsa-miR-4307
- hsa-miR-371a-3p
- hsa-miR-29b-2-5p
- hsa-miR-369-3p
- hsa-miR-620
- hsa-miR-1323
- hsa-miR-505-3p
- hsa-miR-125b-2-3p
- hsa-miR-1182
- hsa-miR-1305
- hsa-miR-224-3p
- hsa-miR-421
- hsa-miR-655-3p
- hsa-miR-513b-5p
- hsa-miR-619-3p
- hsa-miR-1304-5p
- hsa-miR-650
- hsa-miR-522-3p
